microRNA set: GCAUCCC
Species: Rattus norvegicus
Database: miEAA, miRBase Seed family mature

microRNAs (1):
- rno-miR-324-5p
